Gene list: Aphthous Stomatitis
Species: Homo sapiens
Database: Enrichr library DisGeNET
Set type: genes associated with a disease
Resource: https://www.disgenet.org

Genes (27):
- C4A (complement C4A (Chido/Rodgers blood group))
- CCR1 (C-C motif chemokine receptor 1)
- ERAP1 (endoplasmic reticulum aminopeptidase 1)
- FAS (Fas cell surface death receptor)
- HLA-B (major histocompatibility complex, class I, B)
- IL10 (interleukin 10)
- IL12A (interleukin 12A)
- IL12A-AS1 (IL12A antisense RNA 1)
- IL17RC (interleukin 17 receptor C)
- IL1B (interleukin 1 beta)
- IL23R (interleukin 23 receptor)
- IL6 (interleukin 6)
- ITK (IL2 inducible T cell kinase)
- KLRC4 (killer cell lectin like receptor C4)
- MEFV (MEFV innate immunity regulator, pyrin)
- MPO (myeloperoxidase)
- MVK (mevalonate kinase)
- NCF4 (neutrophil cytosolic factor 4)
- NLRP12 (NLR family pyrin domain containing 12)
- NLRP3 (NLR family pyrin domain containing 3)
- ORAI1 (ORAI calcium release-activated calcium modulator 1)
- PRKDC (protein kinase, DNA-activated, catalytic subunit)
- SLC6A4 (solute carrier family 6 member 4)
- STAT4 (signal transducer and activator of transcription 4)
- TLR4 (toll like receptor 4)
- TNF (tumor necrosis factor)
- UBAC2 (UBA domain containing 2)
